# cellular response to peptide hormone stimulus

Organism: Homo sapiens
Source: Harmonizome dataset GO Biological Process Annotations 2025
Set type: biological process
Association: gene-biological process associations from curated gene annotations
Measurement: association by literature curation

Any process that results in a change in state or activity of a cell (in terms of movement, secretion, enzyme production, gene expression, etc.) as a result of a peptide hormone stimulus. A peptide hormone is any of a class of peptides that are secreted into the blood stream and have endocrine functions in living animals. (Gene Ontology, GO_0071375)

Genes (95):
PIK3R2 CPEB1 HDAC9 LPIN3 RAB31 NR4A3 TRIB3 TSHR GCG CAPN10 SCNN1D RAB10 PRKCZ GSK3A PIK3CA PCK1 PDE3B INSIG2 EPRS1 ADIPOQ USF1 SLC25A33 INSR SCNN1G SELENOS
OTOP1 CYP11B1 SYAP1 VAMP2 MAPKAP1 NFKB1 SCNN1A IRS2 PARP1 LHCGR AKT1 GPER1 DENND4C RHOQ PIK3R1 TBC1D4 PCSK9 SCNN1B PKM MAP4K2 CYP11A1 GNAS CRHBP GCGR RAB13
HDAC5 CRHR1 ADCY8 FOXO1 NR4A2 ENPP1 LPIN1 MYO5A CEACAM1 PCK2 TRARG1 INSIG1 RPS6KB1 LPIN2 AKT2 GOLT1A PDPK1 NR4A1 BGLAP ZFP36L1 GPLD1 IRS1 SLC39A14 PPARG CAV1
SRC PRKCD MGARP PLA2G1B INPP5K SLC2A4 CYP11B2 RAB8A MTOR PRKCI CPEB2 ADCY6 RELA SORBS1 KAT2B PRKDC SLC30A10 INHBB PKLR XBP1

Link: http://amigo.geneontology.org/amigo/term/GO:0071375
